Miura type epiphyseal chondrodysplasia
Rattus norvegicus, Rat Genome Database disease ontology annotations

A bone developmental disease characterized by tall stature, scoliosis and macrodactyly of the great toes that has material basis in heterozygous mutation in the NPR2 gene on chromosome 9p13.

Identifier: DOID:0070316
Synonyms: ECDM; Miura type of epiphyseal chondrodysplasia; tall stature-scoliosis-macrodactyly of the great toes syndrome; tall stature-scoliosis-macrodactyly of the halluces syndrome
Parent terms: is a autosomal dominant disease; is a bone development disease; is a osteochondrodysplasia
Evidence codes: ISO sequence orthology

Genes annotated directly (1):
- Npr2 (natriuretic peptide receptor 2): ISO from OMIM; ISO from ClinVar PMID:15146390
